Organism: Homo sapiens
Source: Enrichr library Jensen DISEASES
Set type: genes associated with a disease
Resource: http://diseases.jensenlab.org/

Genes (12):
- EDA (ectodysplasin A)
- EDA2R (ectodysplasin A2 receptor)
- EDAR (ectodysplasin A receptor)
- EDARADD (EDAR associated via death domain)
- FURIN (furin, paired basic amino acid cleaving enzyme)
- IKBKG (inhibitor of nuclear factor kappa B kinase regulatory subunit gamma)
- KDF1 (keratinocyte differentiation factor 1)
- PAX9 (paired box 9)
- TAB2 (TGF-beta activated kinase 1 (MAP3K7) binding protein 2)
- TNF (tumor necrosis factor)
- TRAF6 (TNF receptor associated factor 6)
- WNT10A (Wnt family member 10A)

Gene set: Hypohidrotic ectodermal dysplasia
